Drug targets in DrugBank (Homo sapiens), target genes, then the drug

CXCL8, HGF, FGF2, THBS1, VEGFA: ABT-510
CXCL8: Human Interleukin 8
CXCL8: MDX-018
CXCL8, CHRNB2: Rivanicline
CXCR2: AZD-5069
CXCR2: Danirixin
CXCR2: Elubrixin
CXCR2, CXCR1: Reparixin
CXCR2, CXCR1: SX-682
CXCR2: Tallimustine
CXCR4, GABBR2, GABBR1: Baclofen
CXCR4: Burixafor
CXCR4: CTCE-9908
CXCR4: Framycetin
CXCR4: MSX-122
CXCR4: Mavorixafor
CXCR4: Motixafortide
CXCR4: Plerixafor
CXCR4: USL-311
CXCR4: Ulocuplumab
CYB5A: Chromic citrate
CYB5A: Chromic nitrate
CYB5A: Chromium
CYB5A: Chromium gluconate
CYB5A: Chromium nicotinate
CYB5A: Chromous sulfate
CYB5A: Dimethyl Propionate Ester Heme
CYCS, PTGS1: Protoporphyrin Ix Containing Co
CYCS: Zinc Substituted Heme C
CYCS: Zinc protoporphyrin
CYP11B1: Metyrapone
CYP11B2: Baxdrostat
CYP11B2, CYP11B1: Osilodrostat
CYP17A1: Abiraterone
CYP17A1: CFG-920
CYP17A1: Isoconazole
CYP17A1: Seviteronel
CYP19A1, XDH: 5-deoxyflavanone
CYP19A1, CYP11A1: Aminoglutethimide
CYP19A1: Anastrozole
